microRNA set: alpha-beta T cell proliferation
Species: Homo sapiens
Database: miEAA, miRPathDB GO Biological process mature

microRNAs (2):
- hsa-miR-130a-3p
- hsa-miR-34b-5p
